# Positive Regulation of Lipid Metabolic Process (GO:0045834)

Organism: Homo sapiens
Source: Enrichr library GO Biological Process 2026
Set type: genes annotated to a Gene Ontology biological process
Resource: http://www.geneontology.org/

Genes (31):
CREB1, APOE, SORBS1, RPTOR, MTOR, ADRB3, PPARA, SIRT4, NR1H3, APOH, ADIPOQ, IL1B, APOA2, CLSTN3, DISP3, ZBTB20, SCP2, PPARD, MLXIPL, PCK1, PPARG, HSD17B13, ANGPTL3, INS, CREBL2,
MLST8, AKT1, RXRA, APOA5, EEF1A2, SCT
